Transcription factor: SMAD1 (SMAD family member 1) (part 4 of 4)
Species: Homo sapiens
Database: TFLink, small- and large-scale evidence

Targets, continued:
SLC11A2, SLC12A1, SLC12A2, SLC12A6, SLC12A8, SLC12A9, SLC13A3, SLC13A5, SLC14A1, SLC14A2, SLC15A2, SLC15A4, SLC16A1, SLC16A11, SLC16A12, SLC16A13, SLC16A3, SLC16A5, SLC16A6, SLC16A9, SLC17A2, SLC17A3, SLC17A5, SLC17A7, SLC17A8,
SLC18A1, SLC18B1, SLC19A1, SLC19A2, SLC19A3, SLC1A1, SLC1A4, SLC1A5, SLC20A1, SLC20A2, SLC22A11, SLC22A14, SLC22A16, SLC22A2, SLC22A23, SLC22A31, SLC22A4, SLC22A5, SLC23A1, SLC24A1, SLC24A4, SLC25A1, SLC25A10, SLC25A11, SLC25A12,
SLC25A14, SLC25A15, SLC25A16, SLC25A17, SLC25A19, SLC25A21, SLC25A22, SLC25A23, SLC25A24, SLC25A25, SLC25A28, SLC25A29, SLC25A3, SLC25A30, SLC25A32, SLC25A33, SLC25A35, SLC25A36, SLC25A37, SLC25A39, SLC25A4, SLC25A40, SLC25A42, SLC25A44, SLC25A45,
SLC25A5, SLC25A51, SLC25A6, SLC26A1, SLC26A10P, SLC26A11, SLC26A2, SLC26A5, SLC26A6, SLC26A8, SLC26A9, SLC27A1, SLC27A2, SLC27A3, SLC27A4, SLC27A5, SLC27A6, SLC29A1, SLC29A2, SLC29A3, SLC2A1, SLC2A12, SLC2A13, SLC2A14, SLC2A3,
SLC2A4, SLC2A4RG, SLC2A5, SLC2A8, SLC2A9, SLC30A1, SLC30A10, SLC30A3, SLC30A5, SLC30A6, SLC30A7, SLC30A9, SLC31A1, SLC32A1, SLC33A1, SLC33A2, SLC34A1, SLC34A2, SLC35A1, SLC35A2, SLC35A3, SLC35A4, SLC35A5, SLC35B1, SLC35B2,
SLC35B3, SLC35B4, SLC35D1, SLC35D4, SLC35E1, SLC35E3, SLC35E4, SLC35F1, SLC35F2, SLC35F3, SLC35F5, SLC35F6, SLC35G1, SLC35G2, SLC35H1, SLC36A1, SLC36A3, SLC36A4, SLC37A2, SLC37A3, SLC38A1, SLC38A10, SLC38A2, SLC38A5, SLC38A6,
SLC38A8, SLC39A1, SLC39A10, SLC39A11, SLC39A13, SLC39A14, SLC39A3, SLC39A6, SLC39A7, SLC39A8, SLC39A9, SLC3A2, SLC40A1, SLC41A1, SLC41A2, SLC43A1, SLC43A2, SLC43A3, SLC44A1, SLC44A2, SLC44A3, SLC45A4, SLC46A1, SLC46A2, SLC46A3,
SLC47A2, SLC48A1, SLC49A4, SLC4A1, SLC4A1AP, SLC4A2, SLC4A4, SLC4A5, SLC4A7, SLC50A1, SLC5A2, SLC5A3, SLC5A6, SLC5A7, SLC60A1, SLC60A2, SLC61A1, SLC66A1, SLC66A2, SLC66A3, SLC67A1, SLC67A2, SLC6A11, SLC6A15, SLC6A19,
SLC6A2, SLC6A6, SLC6A9, SLC71A1, SLC71A2, SLC71A3P, SLC75A1, SLC7A11, SLC7A2, SLC7A5, SLC7A6, SLC7A6OS, SLC7A7, SLC7A8, SLC9A1, SLC9A4, SLC9A5, SLC9A6, SLC9A7, SLC9A8, SLC9A9, SLC9B1, SLC9B2, SLC9D1, SLCO1A2,
SLCO1B3, SLCO2A1, SLCO2B1, SLCO3A1, SLCO4A1, SLF1, SLF2, SLFN12, SLFN12L, SLIRP, SLIT3, SLITRK1, SLITRK5, SLITRK6, SLK, SLMAP, SLPI, SLTM, SLU7, SLX4, SLX4IP, SLX9, SMAD1, SMAD2, SMAD3,
SMAD4, SMAD5, SMAD6, SMAD7, SMAD9, SMAGP, SMAP1, SMAP2, SMARCA2, SMARCA4, SMARCA5, SMARCAD1, SMARCAL1, SMARCC1, SMARCC2, SMARCD2, SMARCD3, SMARCE1, SMC1A, SMC2, SMC3, SMC4, SMC5, SMC6, SMCHD1,
SMCO1, SMCO4, SMCP, SMCR8, SMDT1, SMG1, SMG5, SMG6, SMG7, SMG8, SMG9, SMIM1, SMIM10, SMIM10L1, SMIM12, SMIM13, SMIM14, SMIM15, SMIM19, SMIM20, SMIM26, SMIM29, SMIM30, SMIM31, SMIM35,
SMIM5, SMIM7, SMIM8, SMNDC1, SMO, SMPD1, SMPD2, SMPD4, SMS, SMTN, SMU1, SMUG1, SMURF1, SMURF2, SMYD1, SMYD2, SMYD3, SMYD4, SMYD5, SNAI1, SNAI2, SNAI3, SNAP23, SNAP29, SNAP47,
SNAP91, SNAPC2, SNAPC3, SNAPC4, SNAPC5, SNCA, SNCAIP, SNCB, SNCG, SND1, SNED1, SNIP1, SNPH, SNRK, SNRNP200, SNRNP25, SNRNP27, SNRNP35, SNRNP40, SNRNP48, SNRNP70, SNRPA, SNRPA1, SNRPB, SNRPB2,
SNRPC, SNRPD1, SNRPD2, SNRPD3, SNRPE, SNRPF, SNRPG, SNRPN, SNTB2, SNTG1, SNU13, SNUPN, SNURF, SNX1, SNX10, SNX11, SNX12, SNX13, SNX14, SNX16, SNX17, SNX18, SNX19, SNX2, SNX21,
SNX25, SNX27, SNX29, SNX3, SNX30, SNX32, SNX33, SNX5, SNX7, SNX8, SNX9, SOAT1, SOBP, SOCS1, SOCS2, SOCS3, SOCS4, SOCS7, SOD1, SOD2, SOHLH2, SON, SORBS1, SORBS3, SORCS1,
SORCS2, SORL1, SORT1, SOS1, SOS2, SOST, SOWAHC, SOX12, SOX15, SOX2, SOX5, SOX6, SOX7, SOX9, SP1, SP100, SP110, SP140, SP140L, SP2, SP3, SP4, SP5, SP6, SP7,
SP8, SPA17, SPAAR, SPACA5, SPACA6, SPACA9, SPAG1, SPAG16, SPAG17, SPAG4, SPAG5, SPAG6, SPAG7, SPAG8, SPAG9, SPARC, SPART, SPAST, SPATA1, SPATA12, SPATA17, SPATA18, SPATA2, SPATA20, SPATA24,
SPATA2L, SPATA31G1, SPATA33, SPATA4, SPATC1, SPATC1L, SPATS1, SPATS2, SPATS2L, SPC24, SPC25, SPCS1, SPCS2, SPCS3, SPDL1, SPDYC, SPECC1, SPECC1L, SPEF1, SPEF2, SPEG, SPEN, SPESP1, SPG11, SPG21,
SPG7, SPHK1, SPHK2, SPI1, SPICE1, SPIDR, SPIN1, SPIN2B, SPIN3, SPIN4, SPINK4, SPINK5, SPINT2, SPIRE1, SPIRE2, SPMAP2L, SPMIP4, SPMIP5, SPMIP8, SPN, SPNS3, SPOCD1, SPON2, SPOP, SPOPL,
SPOUT1, SPP1, SPPL2A, SPPL2B, SPPL3, SPRED1, SPRED2, SPRED3, SPRING, SPRR2A, SPRR2D, SPRY1, SPRY2, SPRY4, SPRYD3, SPRYD4, SPRYD7, SPSB1, SPSB2, SPSB3, SPSB4, SPTA1, SPTAN1, SPTB, SPTBN1,
SPTBN4, SPTLC1, SPTLC2, SPTSSA, SPTY2D1, SQLE, SQOR, SQSTM1, SRA1, SRARP, SRBD1, SRC, SRCAP, SRCIN1, SRD5A1, SRD5A3, SREBF1, SREBF2, SREK1, SREK1IP1, SRF, SRFBP1, SRGAP1, SRGAP2, SRGAP3,
SRGN, SRI, SRM, SRP14, SRP19, SRP54, SRP68, SRP72, SRP9, SRPK1, SRPK2, SRPRA, SRRD, SRRM1, SRRM2, SRRM3, SRRM4, SRRM5, SRRT, SRSF1, SRSF10, SRSF11, SRSF12, SRSF2, SRSF3,
SRSF4, SRSF5, SRSF6, SRSF7, SRSF8, SRSF9, SRXN1, SS18, SS18L1, SS18L2, SSB, SSBP1, SSBP2, SSBP3, SSBP4, SSC4D, SSH1, SSH2, SSH3, SSNA1, SSPOP, SSR1, SSR2, SSR3, SSR4,
SSRP1, SSTR4, SSTR5, SSU72, SSX2IP, ST13, ST18, ST20, ST3GAL1, ST3GAL2, ST3GAL3, ST3GAL4, ST3GAL5, ST3GAL6, ST6GAL1, ST6GAL2, ST6GALNAC2, ST6GALNAC3, ST7, ST7L, ST8SIA1, ST8SIA2, ST8SIA6, STAB1, STAG1,
STAG2, STAG3, STAM, STAM2, STAMBP, STAP1, STAP2, STAR, STARD10, STARD3, STARD3NL, STARD4, STARD7, STARD9, STAT1, STAT2, STAT3, STAT5A, STAT5B, STAT6, STAU1, STAU2, STBD1, STC2, STEAP1,
STEAP1B, STEAP2, STEAP3, STEAP4, STEEP1, STIL, STIM1, STIM2, STIMATE, STIMATE-MUSTN1, STING1, STIP1, STK10, STK11, STK11IP, STK16, STK17A, STK17B, STK24, STK26, STK3, STK31, STK32A, STK32B, STK32C,
STK33, STK35, STK36, STK38, STK38L, STK4, STK40, STKLD1, STMN1, STMN3, STMP1, STN1, STOM, STOML1, STOML2, STON1, STON2, STOX1, STPG1, STPG4, STRA6, STRADA, STRADB, STRAP, STRBP,
STRIP1, STRIP2, STRN, STRN3, STRN4, STT3A, STT3B, STUM, STX10, STX12, STX16, STX16-NPEPL1, STX17, STX18, STX1A, STX1B, STX2, STX3, STX4, STX5, STX6, STX8, STXBP1, STXBP2, STXBP3,
STXBP5, STXBP5L, STYK1, STYX, STYXL1, SUB1, SUCLA2, SUCLG1, SUCLG2, SUCNR1, SUCO, SUDS3, SUFU, SUGCT, SUGP1, SUGT1, SULF1, SULF2, SULT1B1, SULT4A1, SULT6B1, SUMF1, SUMF2, SUMO1, SUMO2,
SUMO3, SUN1, SUN2, SUOX, SUPT16H, SUPT20H, SUPT3H, SUPT4H1, SUPT5H, SUPT6H, SUPT7L, SUPV3L1, SURF2, SURF4, SURF6, SUSD1, SUSD3, SUSD5, SUV39H1, SUV39H2, SUZ12, SV2B, SVBP, SVEP1, SVIL,
SVIP, SVOP, SVOPL, SWAP70, SWI5, SWT1, SYAP1, SYBU, SYCE1L, SYCE2, SYCE3, SYCN, SYCP2, SYCP2L, SYDE2, SYF2, SYK, SYMPK, SYN1, SYN3, SYNC, SYNCRIP, SYNDIG1, SYNE1, SYNE2,
SYNGAP1, SYNGR1, SYNGR2, SYNGR3, SYNGR4, SYNJ1, SYNJ2, SYNPO, SYNPO2, SYNPR, SYNRG, SYP, SYPL1, SYS1, SYS1-DBNDD2, SYT1, SYT11, SYT14, SYT16, SYT17, SYT2, SYT4, SYT5, SYT6, SYT7,
SYT8, SYT9, SYTL1, SYTL2, SYTL3, SYVN1, SZRD1, SZT2, TAB1, TAB2, TACC1, TACC2, TACC3, TACO1, TACR1, TACR2, TACSTD2, TADA1, TADA2B, TADA3, TAF1, TAF10, TAF11, TAF12, TAF13,
TAF15, TAF1A, TAF1B, TAF1C, TAF1D, TAF2, TAF3, TAF4, TAF5, TAF5L, TAF6L, TAF7, TAF8, TAF9, TAFA2, TAFA3, TAFAZZIN, TAGLN, TAGLN2, TAGLN3, TAL1, TALDO1, TAMALIN, TAMM41, TANC1,
TANGO2, TANGO6, TANK, TAOK1, TAOK2, TAOK3, TAP1, TAP2, TAPT1, TARBP1, TARBP2, TARDBP, TARM1, TARS1, TARS2, TARS3, TAS1R1, TAS2R14, TAS2R38, TASL, TASOR, TASOR2, TATDN1, TATDN2, TATDN3,
TAX1BP1, TAX1BP3, TBATA, TBC1D1, TBC1D10A, TBC1D10B, TBC1D10C, TBC1D13, TBC1D14, TBC1D15, TBC1D16, TBC1D17, TBC1D19, TBC1D2, TBC1D20, TBC1D22A, TBC1D22B, TBC1D23, TBC1D24, TBC1D25, TBC1D2B, TBC1D30, TBC1D31, TBC1D32, TBC1D4,
TBC1D5, TBC1D7, TBC1D8, TBC1D9B, TBCA, TBCB, TBCC, TBCCD1, TBCD, TBCE, TBCEL, TBCK, TBK1, TBKBP1, TBL1X, TBL1XR1, TBL2, TBL3, TBP, TBPL1, TBR1, TBX1, TBX10, TBX18, TBX19,
TBX20, TBX21, TBX3, TBX6, TBXA2R, TBXAS1, TCAF1, TCAF2C, TCAIM, TCAP, TCEA1, TCEA2, TCEAL8, TCEAL9, TCEANC, TCEANC2, TCERG1, TCERG1L, TCF12, TCF19, TCF24, TCF25, TCF3, TCF4, TCF7,
TCF7L1, TCF7L2, TCFL5, TCHP, TCIRG1, TCN1, TCN2, TCOF1, TCP1, TCP11, TCP11L1, TCP11L2, TCTA, TCTN1, TCTN3, TDG, TDP1, TDP2, TDRD10, TDRD12, TDRD3, TDRD7, TDRKH, TEAD1, TEAD2,
TEAD3, TEAD4, TEC, TECPR1, TECPR2, TECR, TEDC1, TEDC2, TEF, TEFM, TEK, TEKT1, TEKT3, TEKTIP1, TELO2, TEN1, TENM2, TENM3, TENM4, TENT2, TENT4A, TENT4B, TENT5A, TENT5B, TENT5C,
TEPSIN, TERF2, TERF2IP, TES, TESC, TESK1, TESMIN, TESPA1, TET1, TET2, TET3, TEX10, TEX14, TEX15, TEX2, TEX22, TEX261, TEX264, TEX30, TEX38, TEX48, TEX53, TEX55, TEX9, TFAM,
TFAP2A, TFAP4, TFB1M, TFB2M, TFCP2, TFDP1, TFDP2, TFE3, TFEB, TFG, TFIP11, TFPT, TFR2, TFRC, TG, TGDS, TGFA, TGFB1, TGFB2, TGFBI, TGFBR1, TGFBR2, TGFBR3, TGIF1, TGIF2,
TGIF2-RAB5IF, TGM2, TGM5, TGOLN2, TGS1, THADA, THAP1, THAP10, THAP11, THAP12, THAP2, THAP3, THAP4, THAP5, THAP6, THAP7, THAP8, THAP9, THBD, THBS1, THBS3, THBS4, THEM4, THEM5, THEM6,
THNSL1, THOC1, THOC2, THOC5, THOC6, THOC7, THOP1, THRA, THRAP3, THRB, THSD7A, THSD8, THTPA, THUMPD1, THUMPD2, THUMPD3, THY1, THYN1, TIA1, TIAL1, TIAM1, TICAM1, TICAM2, TICRR, TIFA,
TIFAB, TIGAR, TIGD1, TIGD2, TIGD3, TIGD4, TIGD5, TIGD6, TIGD7, TIMCC, TIMELESS, TIMM10, TIMM10B, TIMM13, TIMM17A, TIMM17B, TIMM21, TIMM22, TIMM23B, TIMM29, TIMM44, TIMM50, TIMM8B, TIMM9, TIMMDC1,
TIMP1, TIMP2, TIMP4, TINAGL1, TINF2, TIPARP, TIPE1, TIPE2, TIPE3, TIPIN, TIPRL, TIRAP, TJAP1, TJP1, TJP2, TJP3, TK1, TK2, TKFC, TKT, TLCD1, TLCD2, TLCD3A, TLCD3B, TLCD4,
TLCD4-RWDD3, TLCD5, TLE1, TLE2, TLE3, TLE4, TLE5, TLE6, TLK1, TLK2, TLL2, TLN1, TLN2, TLNRD1, TLR1, TLR10, TLR3, TLR4, TLR5, TLR6, TLR9, TLX1, TLX2, TM2D1, TM2D2,
TM2D3, TM4SF1, TM4SF18, TM4SF19, TM4SF4, TM6SF1, TM7SF2, TM7SF3, TM9SF1, TM9SF2, TM9SF3, TM9SF4, TMA16, TMA7, TMBIM1, TMBIM4, TMBIM6, TMC1, TMC6, TMC7, TMC8, TMCC1, TMCC2, TMCC3, TMCO1,
TMCO4, TMCO6, TMED10, TMED2, TMED3, TMED4, TMED5, TMED7, TMED9, TMEFF1, TMEM100, TMEM101, TMEM105, TMEM106B, TMEM106C, TMEM107, TMEM108, TMEM109, TMEM11, TMEM114, TMEM116, TMEM117, TMEM120B, TMEM123, TMEM126A,
TMEM126B, TMEM127, TMEM128, TMEM129, TMEM131, TMEM131L, TMEM132A, TMEM134, TMEM135, TMEM138, TMEM141, TMEM143, TMEM144, TMEM147, TMEM14A, TMEM14B, TMEM14C, TMEM150A, TMEM150C, TMEM151B, TMEM154, TMEM156, TMEM158, TMEM160, TMEM161A,
TMEM161B, TMEM164, TMEM165, TMEM167A, TMEM167B, TMEM168, TMEM169, TMEM17, TMEM170A, TMEM170B, TMEM171, TMEM175, TMEM177, TMEM178A, TMEM179, TMEM179B, TMEM18, TMEM181, TMEM182, TMEM183A, TMEM184A, TMEM184B, TMEM184C, TMEM185A, TMEM185B,
TMEM186, TMEM187, TMEM192, TMEM198, TMEM200A, TMEM200B, TMEM201, TMEM203, TMEM204, TMEM205, TMEM208, TMEM209, TMEM214, TMEM215, TMEM217, TMEM218, TMEM219, TMEM220, TMEM221, TMEM222, TMEM223, TMEM229A, TMEM229B, TMEM230, TMEM231,
TMEM232, TMEM233, TMEM234, TMEM237, TMEM238, TMEM242, TMEM243, TMEM245, TMEM247, TMEM248, TMEM25, TMEM250, TMEM253, TMEM255B, TMEM256, TMEM256-PLSCR3, TMEM258, TMEM259, TMEM26, TMEM263, TMEM266, TMEM267, TMEM268, TMEM272, TMEM273,
TMEM275, TMEM33, TMEM35B, TMEM37, TMEM38A, TMEM38B, TMEM39A, TMEM39B, TMEM41A, TMEM41B, TMEM43, TMEM44, TMEM45A, TMEM47, TMEM50A, TMEM50B, TMEM51, TMEM52B, TMEM53, TMEM59, TMEM60, TMEM62, TMEM63A, TMEM63B, TMEM64,
TMEM65, TMEM67, TMEM68, TMEM69, TMEM70, TMEM71, TMEM79, TMEM80, TMEM82, TMEM86A, TMEM86B, TMEM87A, TMEM87B, TMEM88, TMEM8B, TMEM9, TMEM91, TMEM94, TMEM97, TMEM98, TMEM9B, TMIGD3, TMOD2, TMOD3, TMOD4,
TMPO, TMPPE, TMPRSS11F, TMPRSS3, TMPRSS4, TMSB10, TMSB4X, TMT1A, TMT1B, TMTC1, TMTC2, TMTC3, TMTC4, TMUB1, TMUB2, TMX1, TMX2, TMX4, TNC, TNF, TNFAIP1, TNFAIP2, TNFAIP3, TNFAIP6, TNFAIP8,
TNFRSF10A, TNFRSF10B, TNFRSF10D, TNFRSF11A, TNFRSF11B, TNFRSF12A, TNFRSF13C, TNFRSF14, TNFRSF19, TNFRSF1A, TNFRSF1B, TNFRSF21, TNFRSF8, TNFRSF9, TNFSF13, TNFSF13B, TNFSF14, TNFSF4, TNFSF9, TNIK, TNIP1, TNIP2, TNIP3, TNK2, TNKS,
TNNC1, TNNI2, TNNI3, TNNI3K, TNNT1, TNNT2, TNPO1, TNPO2, TNPO3, TNR, TNRC18, TNRC6A, TNRC6B, TNRC6C, TNS1, TNS2, TNS3, TNS4, TOB1, TOB2, TOE1, TOGARAM1, TOLLIP, TOM1L2, TOMM20,
TOMM20L, TOMM22, TOMM34, TOMM40, TOMM40L, TOMM5, TOMM6, TOMM7, TOMM70, TONSL, TOP1, TOP2A, TOP2B, TOP3A, TOP3B, TOP6BL, TOPBP1, TOPORS, TOR1A, TOR1AIP1, TOR1AIP2, TOR1B, TOR2A, TOR3A, TOR4A,
TOX, TOX3, TOX4, TP53, TP53BP1, TP53BP2, TP53I11, TP53I13, TP53I3, TP53INP1, TP53INP2, TP53RK, TP53TG5, TPCN1, TPD52, TPD52L1, TPD52L2, TPGS1, TPGS2, TPH2, TPI1, TPK1, TPM1, TPM2, TPM3,
TPM4, TPMT, TPP1, TPP2, TPPP3, TPR, TPRA1, TPRG1, TPRG1L, TPRKB, TPRN, TPST1, TPST2, TPT1, TPX2, TRA2A, TRA2B, TRABD, TRABD2A, TRABD2B, TRAC, TRADD, TRAF2, TRAF3, TRAF3IP2,
TRAF3IP3, TRAF4, TRAF6, TRAF7, TRAFD1, TRAIP, TRAJ10, TRAJ61, TRAJ7, TRAK1, TRAK2, TRAM1, TRAM2, TRAP1, TRAPPC1, TRAPPC10, TRAPPC11, TRAPPC12, TRAPPC13, TRAPPC14, TRAPPC2, TRAPPC2B, TRAPPC2L, TRAPPC3, TRAPPC4,
TRAPPC5, TRAPPC6A, TRAPPC6B, TRAPPC8, TRAV13-1, TRAV13-2, TRAV14DV4, TRAV17, TRAV26-2, TRAV3, TRAV40, TRAV41, TRAV5, TRAV6, TRAV8-3, TRAV8-6, TRAV9-2, TRBV11-3, TRBV13, TRBV14, TRBV27, TRBV30, TRBV6-7, TRDMT1, TRDV3,
TREM1, TREM2, TREML2, TREX1, TREX2, TRGJP1, TRGJP2, TRGV1, TRGV9, TRIAP1, TRIB1, TRIB2, TRIB3, TRIL, TRIM10, TRIM11, TRIM13, TRIM14, TRIM15, TRIM2, TRIM21, TRIM22, TRIM23, TRIM24, TRIM25,
TRIM26, TRIM27, TRIM28, TRIM29, TRIM3, TRIM32, TRIM33, TRIM35, TRIM36, TRIM37, TRIM38, TRIM39, TRIM4, TRIM40, TRIM41, TRIM44, TRIM45, TRIM46, TRIM47, TRIM5, TRIM52, TRIM56, TRIM58, TRIM59, TRIM6,
TRIM6-TRIM34, TRIM65, TRIM66, TRIM67, TRIM69, TRIM7, TRIM8, TRIML1, TRIOBP, TRIP10, TRIP11, TRIP12, TRIP13, TRIP4, TRIP6, TRIQK, TRIR, TRIT1, TRMO, TRMT1, TRMT10A, TRMT10B, TRMT10C, TRMT11, TRMT112,
TRMT13, TRMT1L, TRMT2A, TRMT44, TRMT5, TRMT6, TRMT61A, TRMT61B, TRMT9B, TRNAU1AP, TRNP1, TRNT1, TROAP, TRPC1, TRPC3, TRPC4, TRPC4AP, TRPC5, TRPM3, TRPM4, TRPM7, TRPS1, TRPT1, TRPV2, TRPV3,
TRPV4, TRUB1, TRUB2, TSACC, TSC1, TSC2, TSC22D1, TSC22D2, TSC22D3, TSC22D4, TSEN15, TSEN2, TSEN34, TSEN54, TSFM, TSG101, TSGA10, TSGA13, TSHR, TSHZ1, TSKU, TSLIG1, TSLIG2, TSLIG3A, TSLIG3B,
TSLIG3C, TSLP, TSN, TSNAX, TSNAX-DISC1, TSNAXIP1, TSPAN1, TSPAN10, TSPAN11, TSPAN12, TSPAN14, TSPAN16, TSPAN17, TSPAN18, TSPAN19, TSPAN3, TSPAN31, TSPAN32, TSPAN33, TSPAN4, TSPEAR, TSPO2, TSPOAP1, TSPYL1, TSPYL2,
TSPYL4, TSPYL6, TSR1, TSR2, TSR3, TSSC4, TSSK3, TSSK6, TST, TSTD2, TSTD3P, TTBK2, TTC1, TTC13, TTC14, TTC16, TTC17, TTC19, TTC21A, TTC21B, TTC23, TTC23L, TTC24, TTC27, TTC28,
TTC29, TTC3, TTC31, TTC32, TTC33, TTC38, TTC39A, TTC4, TTC5, TTC6, TTC7A, TTC7B, TTC8, TTC9B, TTC9C, TTF1, TTF2, TTI1, TTI2, TTK, TTL, TTLL1, TTLL12, TTLL13, TTLL3,
TTLL4, TTLL6, TTLL7, TTLL9, TTPAL, TTYH2, TTYH3, TUB, TUBA1A, TUBA1B, TUBA1C, TUBA4A, TUBA4B, TUBB, TUBB2A, TUBB2B, TUBB3, TUBB4A, TUBB4B, TUBB6, TUBD1, TUBE1, TUBG1, TUBGCP2, TUBGCP3,
TUBGCP5, TUBGCP6, TUFM, TUFT1, TULP2, TULP3, TULP4, TUNAR, TUT1, TUT4, TUT7, TVP23B, TVP23C, TWF1, TWF2, TWNK, TWSG1, TXK, TXLNA, TXLNB, TXLNG, TXN, TXN2, TXNDC11, TXNDC12,
TXNDC15, TXNDC16, TXNDC17, TXNDC2, TXNDC9, TXNIP, TXNL1, TXNL4A, TXNL4B, TXNRD1, TXNRD2, TYK2, TYMS, TYRO3, TYROBP, TYRP1, TYSND1, TYW1B, TYW2, TYW3, TYW5, TZMP1, U2AF1L4, U2AF2, U2SURP,
UACA, UAP1, UBA1, UBA2, UBA5, UBA52, UBA6, UBA7, UBAC1, UBAC2, UBALD1, UBALD2, UBAP1, UBAP2, UBAP2L, UBASH3A, UBASH3B, UBB, UBC, UBE2A, UBE2B, UBE2D1, UBE2D2, UBE2D3, UBE2D4,
UBE2E1, UBE2E3, UBE2F, UBE2F-SCLY, UBE2G1, UBE2G2, UBE2H, UBE2I, UBE2J1, UBE2J2, UBE2K, UBE2L3, UBE2L6, UBE2M, UBE2N, UBE2O, UBE2Q1, UBE2Q2, UBE2R2, UBE2S, UBE2T, UBE2V1, UBE2V2, UBE2W, UBE2Z,
UBE3A, UBE3B, UBE3C, UBE3D, UBE4A, UBE4B, UBFD1, UBIAD1, UBL4A, UBL5, UBL7, UBLCP1, UBN1, UBOX5, UBP1, UBQLN1, UBQLN4, UBR1, UBR2, UBR3, UBR4, UBR5, UBR7, UBTD1, UBTD2,
UBTF, UBXN1, UBXN10, UBXN11, UBXN2A, UBXN2B, UBXN4, UBXN6, UBXN7, UBXN8, UCHL3, UCHL5, UCK2, UCKL1, UCN2, UCP2, UEVLD, UFC1, UFD1, UFL1, UFM1, UFSP1, UFSP2, UGCG, UGDH,
UGGT1, UGGT2, UGP2, UGT1A5, UHMK1, UHRF1, UHRF2, UIMC1, ULBP1, ULBP2, ULK1, ULK2, ULK3, ULK4, UMAD1, UMODL1, UMPS, UNC119, UNC13B, UNC13D, UNC45A, UNC50, UNC5B, UNC5C, UNC5CL,
UNC5D, UNC79, UNC80, UNC93B1, UNK, UNKL, UPB1, UPF1, UPF2, UPF3A, UPP1, UPP2, UQCC1, UQCC2, UQCC3, UQCC4, UQCC5, UQCC6, UQCR10, UQCR11, UQCRB, UQCRC1, UQCRC2, UQCRH, UQCRQ,
URB1, URB2, URGCP, URGCP-MRPS24, URI1, URM1, UROD, UROS, USB1, USE1, USF1, USF2, USHBP1, USO1, USP1, USP10, USP12, USP14, USP15, USP16, USP19, USP2, USP20, USP21, USP22,
USP24, USP25, USP27X, USP28, USP3, USP30, USP31, USP32, USP33, USP34, USP35, USP36, USP37, USP38, USP39, USP4, USP40, USP41P, USP42, USP43, USP44, USP45, USP46, USP47, USP48,
USP49, USP5, USP53, USP54, USP6NL, USP7, USP8, USP9X, USPL1, UST, UTP11, UTP14A, UTP15, UTP23, UTP25, UTP3, UTP4, UTP6, UTRN, UTS2, UTS2B, UVRAG, UVSSA, UXS1, UXT,
VAC14, VAMP1, VAMP2, VAMP3, VAMP4, VAMP5, VAMP7, VAMP8, VANGL1, VANGL2, VAPA, VAPB, VARS1, VARS2, VASN, VASP, VAT1, VAV1, VAV2, VAV3, VCAM1, VCF1, VCF2, VCL, VCP,
VCPIP1, VCPKMT, VDAC1, VDAC2, VDAC3, VEGFA, VEGFC, VEPH1, VEZF1, VEZT, VGF, VGLL3, VGLL4, VHL, VILL, VIM, VIPAS39, VIPR1, VIRMA, VKORC1, VKORC1L1, VMA12, VMA22, VMAC, VMO1,
VMP1, VNN1, VNN3P, VOPP1, VPS11, VPS13B, VPS13C, VPS13D, VPS16, VPS18, VPS25, VPS26A, VPS26B, VPS26C, VPS28, VPS29, VPS33A, VPS33B, VPS35, VPS35L, VPS36, VPS37A, VPS37B, VPS37C, VPS37D,
VPS39, VPS41, VPS45, VPS4A, VPS4B, VPS50, VPS51, VPS52, VPS53, VPS54, VPS72, VPS8, VPS9D1, VRK1, VRK2, VRK3, VRTN, VSIG1, VSIG10, VSIG4, VSIR, VSNL1, VSTM2A, VSTM2L, VSTM4,
VTA1, VTI1A, VTI1B, VWA1, VWA5A, VWA7, VWA8, VWC2L, VWDE, VXN, WAC, WAPL, WARS1, WARS2, WAS, WASF1, WASF2, WASHC3, WASHC4, WASHC5, WASL, WBP11, WBP1L, WBP2, WBP4,
WDCP, WDFY1, WDFY2, WDFY3, WDFY4, WDHD1, WDPCP, WDR1, WDR11, WDR12, WDR13, WDR17, WDR18, WDR20, WDR24, WDR25, WDR26, WDR27, WDR3, WDR31, WDR33, WDR36, WDR37, WDR4, WDR41,
WDR43, WDR44, WDR45, WDR45B, WDR46, WDR47, WDR48, WDR49, WDR5, WDR53, WDR55, WDR59, WDR5B, WDR6, WDR62, WDR7, WDR70, WDR73, WDR74, WDR75, WDR76, WDR77, WDR81, WDR82, WDR83,
WDR83OS, WDR87, WDR89, WDR91, WDSUB1, WDTC1, WEE1, WFDC3, WFIKKN1, WHAMM, WHR1, WIF1, WIPF1, WIPF2, WIPF3, WIPI1, WIPI2, WIZ, WLS, WNK1, WNK4, WNT10A, WNT10B, WNT2B, WNT3,
WNT5B, WNT7A, WNT8A, WNT9A, WNT9B, WRAP53, WRAP73, WRN, WRNIP1, WSB1, WSB2, WSCD2, WT1, WTAP, WTIP, WWC1, WWC2, WWC3, WWOX, WWP1, WWP2, WWTR1, XAB2, XBP1, XIAP,
XKR4, XKR9, XKRX, XPA, XPC, XPNPEP1, XPNPEP3, XPO1, XPO4, XPO5, XPO6, XPO7, XPOT, XPR1, XRCC2, XRCC3, XRCC4, XRCC5, XRCC6, XRN1, XRN2, XRRA1, XTBD1, XXYLT1, XYLB,
XYLT1, XYLT2, YAE1, YAF2, YAP1, YARS1, YARS2, YBEY, YBX1, YBX2, YBX3, YDJC, YEATS2, YEATS4, YES1, YIF1A, YIF1B, YIPF2, YIPF3, YIPF4, YIPF6, YIPF7, YJU2, YJU2B, YKT6,
YLPM1, YME1L1, YOD1, YPEL1, YPEL2, YPEL3, YPEL4, YRDC, YTHDC1, YTHDC2, YTHDF1, YTHDF2, YTHDF3, YWHAB, YWHAE, YWHAG, YWHAH, YWHAQ, YWHAZ, YY1, YY1AP1, ZAR1L, ZBBX, ZBED1, ZBED11,
ZBED3, ZBED4, ZBED5, ZBED6, ZBED8, ZBED8L, ZBTB1, ZBTB10, ZBTB12, ZBTB14, ZBTB16, ZBTB17, ZBTB18, ZBTB20, ZBTB21, ZBTB24, ZBTB25, ZBTB26, ZBTB3, ZBTB32, ZBTB33, ZBTB34, ZBTB35, ZBTB37, ZBTB38,
ZBTB39, ZBTB4, ZBTB40, ZBTB41, ZBTB42, ZBTB43, ZBTB44, ZBTB45, ZBTB47, ZBTB48, ZBTB5, ZBTB6, ZBTB7A, ZBTB7B, ZBTB7C, ZBTB8B, ZBTB9, ZC2HC1A, ZC2HC1C, ZC3H10, ZC3H11A, ZC3H11D, ZC3H12A, ZC3H12C, ZC3H12D,
ZC3H13, ZC3H14, ZC3H15, ZC3H18, ZC3H3, ZC3H4, ZC3H6, ZC3H7A, ZC3H7B, ZC3H8, ZC3HAV1, ZC3HC1, ZC4H2, ZCCHC12, ZCCHC14, ZCCHC17, ZCCHC2, ZCCHC24, ZCCHC3, ZCCHC4, ZCCHC7, ZCCHC8, ZCCHC9, ZCRB1, ZCWPW1,
ZCWPW2, ZDHHC1, ZDHHC12, ZDHHC14, ZDHHC15, ZDHHC16, ZDHHC17, ZDHHC18, ZDHHC2, ZDHHC20, ZDHHC21, ZDHHC23, ZDHHC24, ZDHHC3, ZDHHC4, ZDHHC5, ZDHHC6, ZDHHC7, ZDHHC8, ZEB1, ZEB2, ZER1, ZFAND1, ZFAND2A, ZFAND2B,
ZFAND3, ZFAND4, ZFAND5, ZFAND6, ZFAT, ZFC3H1, ZFHX2, ZFHX3, ZFHX4, ZFP1, ZFP30, ZFP36, ZFP36L1, ZFP36L2, ZFP41, ZFP42, ZFP62, ZFP64, ZFP69B, ZFP90, ZFP91, ZFP91-CNTF, ZFPL1, ZFPM1, ZFPM2,
ZFR, ZFR2, ZFTRAF1, ZFX, ZFYVE16, ZFYVE19, ZFYVE21, ZFYVE26, ZFYVE27, ZFYVE9, ZGLP1, ZGPAT, ZGRF1, ZHX1, ZHX1-C8orf76, ZHX2, ZHX3, ZIC2, ZKSCAN1, ZKSCAN2, ZKSCAN3, ZKSCAN4, ZKSCAN5, ZKSCAN8, ZMAT1,
ZMAT2, ZMAT3, ZMAT4, ZMAT5, ZMIZ1, ZMIZ2, ZMPSTE24, ZMYM3, ZMYM4, ZMYM5, ZMYND10, ZMYND11, ZMYND12, ZMYND19, ZMYND8, ZNF10, ZNF100, ZNF101, ZNF106, ZNF107, ZNF117, ZNF12, ZNF121, ZNF132, ZNF133,
ZNF136, ZNF138, ZNF14, ZNF140, ZNF141, ZNF142, ZNF143, ZNF146, ZNF148, ZNF155, ZNF16, ZNF160, ZNF165, ZNF169, ZNF17, ZNF174, ZNF175, ZNF177, ZNF18, ZNF180, ZNF181, ZNF182, ZNF184, ZNF189, ZNF19,
ZNF195, ZNF197, ZNF20, ZNF200, ZNF202, ZNF205, ZNF207, ZNF212, ZNF213, ZNF214, ZNF215, ZNF217, ZNF219, ZNF221, ZNF223, ZNF224, ZNF226, ZNF227, ZNF23, ZNF230, ZNF234, ZNF236, ZNF248, ZNF25, ZNF250,
ZNF251, ZNF253, ZNF254, ZNF257, ZNF26, ZNF260, ZNF263, ZNF264, ZNF266, ZNF267, ZNF268, ZNF273, ZNF274, ZNF275, ZNF276, ZNF277, ZNF280A, ZNF280B, ZNF280C, ZNF280D, ZNF281, ZNF282, ZNF292, ZNF296, ZNF3,
ZNF30, ZNF311, ZNF316, ZNF317, ZNF318, ZNF319, ZNF32, ZNF321P, ZNF322, ZNF324, ZNF324B, ZNF326, ZNF329, ZNF331, ZNF333, ZNF335, ZNF337, ZNF33A, ZNF33B, ZNF34, ZNF343, ZNF346, ZNF347, ZNF35, ZNF354A,
ZNF354B, ZNF366, ZNF367, ZNF37A, ZNF382, ZNF384, ZNF385A, ZNF385D, ZNF391, ZNF394, ZNF395, ZNF396, ZNF397, ZNF398, ZNF407, ZNF408, ZNF41, ZNF410, ZNF414, ZNF416, ZNF417, ZNF420, ZNF423, ZNF425, ZNF426,
ZNF428, ZNF429, ZNF430, ZNF431, ZNF432, ZNF436, ZNF438, ZNF44, ZNF440, ZNF441, ZNF442, ZNF445, ZNF449, ZNF45, ZNF451, ZNF460, ZNF461, ZNF462, ZNF471, ZNF473, ZNF474, ZNF48, ZNF480, ZNF484, ZNF485,
ZNF487, ZNF490, ZNF491, ZNF496, ZNF497, ZNF500, ZNF501, ZNF507, ZNF510, ZNF511, ZNF511-PRAP1, ZNF512, ZNF513, ZNF514, ZNF516, ZNF517, ZNF518A, ZNF521, ZNF524, ZNF525, ZNF526, ZNF529, ZNF530, ZNF532, ZNF536,
ZNF540, ZNF543, ZNF544, ZNF546, ZNF549, ZNF551, ZNF554, ZNF555, ZNF558, ZNF559, ZNF561, ZNF562, ZNF564, ZNF565, ZNF566, ZNF567, ZNF568, ZNF569, ZNF57, ZNF570, ZNF571, ZNF572, ZNF573, ZNF574, ZNF575,
ZNF576, ZNF577, ZNF579, ZNF580, ZNF581, ZNF584, ZNF585B, ZNF586, ZNF587B, ZNF589, ZNF592, ZNF593, ZNF594, ZNF595, ZNF598, ZNF600, ZNF605, ZNF607, ZNF608, ZNF609, ZNF611, ZNF616, ZNF619, ZNF620, ZNF621,
ZNF622, ZNF623, ZNF625, ZNF625-ZNF20, ZNF626, ZNF627, ZNF628, ZNF629, ZNF630, ZNF638, ZNF639, ZNF641, ZNF644, ZNF646, ZNF649, ZNF652, ZNF653, ZNF654, ZNF655, ZNF664, ZNF668, ZNF669, ZNF670, ZNF670-ZNF695, ZNF672,
ZNF674, ZNF675, ZNF677, ZNF678, ZNF680, ZNF684, ZNF687, ZNF688, ZNF689, ZNF69, ZNF691, ZNF692, ZNF696, ZNF697, ZNF699, ZNF7, ZNF70, ZNF700, ZNF703, ZNF704, ZNF705A, ZNF706, ZNF707, ZNF708, ZNF709,
ZNF710, ZNF711, ZNF713, ZNF718, ZNF721, ZNF724, ZNF726, ZNF736, ZNF74, ZNF740, ZNF746, ZNF747, ZNF749, ZNF75A, ZNF75D, ZNF76, ZNF761, ZNF763, ZNF764, ZNF766, ZNF768, ZNF77, ZNF770, ZNF771, ZNF775,
ZNF776, ZNF778, ZNF780A, ZNF783, ZNF784, ZNF785, ZNF786, ZNF787, ZNF788P, ZNF789, ZNF79, ZNF791, ZNF792, ZNF8, ZNF800, ZNF804A, ZNF804B, ZNF805, ZNF808, ZNF813, ZNF816, ZNF821, ZNF823, ZNF827, ZNF829,
ZNF83, ZNF830, ZNF837, ZNF839, ZNF84, ZNF841, ZNF843, ZNF845, ZNF846, ZNF852, ZNF853, ZNF860, ZNF862, ZNF865, ZNF878, ZNF891, ZNF92, ZNF93, ZNFX1, ZNHIT1, ZNHIT2, ZNHIT3, ZNHIT6, ZNRD2, ZNRF1,
ZNRF2, ZNRF3, ZP3, ZPR1, ZRANB2, ZRANB3, ZRSR2, ZSCAN10, ZSCAN12, ZSCAN2, ZSCAN20, ZSCAN21, ZSCAN22, ZSCAN23, ZSCAN25, ZSCAN26, ZSCAN29, ZSCAN30, ZSCAN31, ZSCAN32, ZSCAN5A, ZSCAN9, ZSWIM1, ZSWIM2, ZSWIM3,
ZSWIM4, ZSWIM6, ZSWIM7, ZSWIM8, ZSWIM9, ZUP1, ZW10, ZWILCH, ZWINT, ZXDC, ZYG11A, ZYX, ZZEF1, ZZZ3
